# interleukin-35 complex

Organism: Canis lupus familiaris
Source: Gene Ontology annotations
Aspect: cellular component
Evidence codes: IEA electronic annotation

A protein complex that is composed of an interleukin-12 alpha subunit (p35, product of the IL12A gene) and an EBI3 subunit and is secreted into the extracellular space.

Genes annotated directly (2):
- EBI3 (Epstein-Barr virus induced 3): part of, IEA
- IL12A (interleukin 12A): part of, IEA

Identifier: GO:0070745
Synonyms: IL-35 complex
Parent terms: is a extracellular protein-containing complex
